Relations of Homo sapiens DDB1 in MSigDB transcription factor motif sets, through Pathway Commons

DDB1 has its expression controlled by ESRRA; FOXF2; GTF3A; HNF4A; LMO2; NKX2-1; SP1; TCF3.